Organism: Homo sapiens
Source: Enrichr library GeDiPNet 2023
Set type: genes associated with a disease
Resource: http://gedipnet.bicnirrh.res.in/

Genes (43):
ABCC9 ACTC1 BMP2 GAA IFNG KCNQ1 LAMP2 MRPS14 MT-ATP6 MT-CO1 MT-CO2 MT-CO3 MT-CYB MT-ND1 MT-ND2 MT-ND4 MT-ND4L MT-ND5 MT-ND6 MT-TC MT-TF MT-TH MT-TK MT-TL1 MT-TQ
MT-TS1 MT-TS2 MT-TV MT-TW MYH6 MYH7 NDUFS2 NODAL PRKAG2 SCN5A SLC26A4 SLC26A4-AS1 TBX20 TNNT2 TSC1 TSC2 TTN TTN-AS1

Gene set: Wolff-Parkinson-White Syndrome
